Organism: Homo sapiens
Source: GenCC gene-disease validity submissions

Genes (1):
- NDUFB3 (NADH:ubiquinone oxidoreductase subunit B3): moderate (autosomal recessive, Ambry Genetics); strong (autosomal recessive, Labcorp Genetics (formerly Invitae)) PMID:22277967 PMID:22499348; definitive (autosomal recessive, G2P) PMID:22277967 PMID:22499348; strong (autosomal recessive, PanelApp Australia) PMID:22499348 PMID:27091925

Disease: mitochondrial complex I deficiency, nuclear type 25
Identifier: MONDO:0032629
